Relations of Homo sapiens PPP1R2B in MSigDB transcription factor motif sets, through Pathway Commons

PPP1R2B has its expression controlled by ALX1; AR; FOXJ1; FOXO4; HNF1A; NF1; PRRX2; TRAF4.